Organism: Homo sapiens
Source: Probes & Drugs

Targets (12):
- JAK2 (Janus kinase 2): inhibitor; biochemical pActivity 6.46
- BUB1 (BUB1 mitotic checkpoint serine/threonine kinase): inhibitor; biochemical pActivity 5.69
- TGFBR2 (transforming growth factor beta receptor 2): inhibitor; biochemical pActivity 5.92
- MAPKAPK2 (MAPK activated protein kinase 2): inhibitor; biochemical pActivity 7.02
- CSNK1D (casein kinase 1 delta): inhibitor; biochemical pActivity 5.89
- RIPK2 (receptor interacting serine/threonine kinase 2): inhibitor; biochemical pActivity 7.64
- MAPK14 (mitogen-activated protein kinase 14): inhibitor; biochemical pActivity 6.95
- PKN3 (protein kinase N3): inhibitor; biochemical pActivity 7.44
- CSNK1E (casein kinase 1 epsilon): inhibitor; biochemical pActivity 5.86
- BRAF (B-Raf proto-oncogene, serine/threonine kinase): biochemical pActivity 8.19
- RIPK3 (receptor interacting serine/threonine kinase 3): inhibitor; biochemical pActivity 5.92
- SPR (sepiapterin reductase): inhibitor; biochemical pActivity 7.49

Compound: SB-476429-A
